RP11-46C24.6
Homo sapiens, miEAA, NPInter precursor

microRNAs (4):
hsa-mir-148a, hsa-mir-148b, hsa-mir-206, hsa-mir-411
